GO term: granulocyte macrophage colony-stimulating factor receptor binding
Species: Homo sapiens
Database: Gene Ontology annotations
Description: Binding to a granulocyte macrophage colony-stimulating factor receptor.
Identifier: GO:0005129
Synonyms: GM-CSF receptor binding; granulocyte macrophage colony stimulating factor receptor binding
Parent terms: is a cytokine receptor binding; is a growth factor receptor binding
Aspect: molecular function
Evidence codes: IEA electronic annotation; TAS traceable author statement

Genes annotated directly (1):
- CSF2 (colony stimulating factor 2): enables, TAS PMID:2999978; IEA
